Tou
Homo sapiens, Enrichr library Jensen TISSUES

Set type: genes or proteins expressed in a tissue or cell type
Resource: http://tissues.jensenlab.org/

Genes (15):
- RPS14 (ribosomal protein S14)
- SRSF4 (serine and arginine rich splicing factor 4)
- TRN-GTT2
- RPS8 (ribosomal protein S8)
- SRP54 (signal recognition particle 54)
- A1CF (APOBEC1 complementation factor)
- HMSD (histocompatibility minor serpin domain containing)
- ADAT3 (adenosine deaminase tRNA specific 3)
- ELP6 (elongator acetyltransferase complex subunit 6)
- POLG2 (DNA polymerase gamma 2, accessory subunit)
- APOBEC3B (apolipoprotein B mRNA editing enzyme catalytic subunit 3B)
- MT-ND4L (mitochondrially encoded NADH 4L dehydrogenase)
- RPS3 (ribosomal protein S3)
- RPS10 (ribosomal protein S10)
- BAZ1A (bromodomain adjacent to zinc finger domain 1A)
